Organism: Danio rerio
Source: Gene Ontology annotations
Aspect: cellular component
Evidence codes: IBA biological aspect of ancestor

Genes annotated directly (2):
- stpg1 (sperm-tail PG-rich repeat containing 1): is active in, IBA
- stpg4 (sperm-tail PG-rich repeat containing 4): is active in, IBA

GO term: female pronucleus
The pronucleus originating from the ovum that is being fertilized.
Identifier: GO:0001939
Parent terms: is a pronucleus
